microRNA set: CASS4
Species: Homo sapiens
Database: miEAA, miRTarBase mature

microRNAs (22):
- hsa-miR-4793-3p
- hsa-miR-4522
- hsa-miR-6867-5p
- hsa-miR-3650
- hsa-miR-4727-5p
- hsa-miR-542-3p
- hsa-miR-6811-3p
- hsa-miR-6512-3p
- hsa-miR-4289
- hsa-miR-7703
- hsa-miR-6849-3p
- hsa-miR-4769-3p
- hsa-miR-6817-5p
- hsa-miR-6720-5p
- hsa-miR-6818-5p
- hsa-miR-4504
- hsa-miR-636
- hsa-miR-4252
- hsa-miR-218-5p
- hsa-miR-508-5p
- hsa-miR-1292-3p
- hsa-miR-766-3p
